Disease: autosomal dominant progressive external ophthalmoplegia with mitochondrial DNA deletions 6
Species: Drosophila melanogaster
Database: Alliance of Genome Resources disease annotations
Description: A chronic progressive external ophthalmoplegia characterized by muscle weakness, mainly affecting the lower limbs, external ophthalmoplegia, exercise intolerance and mtDNA deletions that has material basis in heterozygous mutation in the DNA2 gene on chromosome 10q21.3.
Identifier: DOID:0111519
Synonyms: DNA2-related mitochondrial DNA deletion syndrome; mitochondrial DNA deletion syndrome with limb-girdle weakness; mitochondrial DNA deletion syndrome with progressive myopathy; mtDNA deletion syndrome with limb-girdle weakness; mtDNA deletion syndrome with progressive myopathy; PEOA6
Parent terms: is a autosomal dominant disease; is a chronic progressive external ophthalmoplegia
Evidence codes: IEA electronic annotation

Associated genes (1):
- Dna2 (DNA replication helicase/nuclease 2): implicated via orthology, IEA based on DNA2 (Hsa)
